# UDP-N-acetylglucosamine metabolic process

Organism: Rattus norvegicus
Source: Gene Ontology annotations
Aspect: biological process
Evidence codes: IDA direct assay; IEA electronic annotation; IMP mutant phenotype; ISO sequence orthology

The chemical reactions and pathways involving UDP-N-acetylglucosamine, a substance composed of N-acetylglucosamine, a common structural unit of oligosaccharides, in glycosidic linkage with uridine diphosphate.

Genes annotated directly (4):
- Uap1 (UDP-N-acetylglucosamine pyrophosphorylase 1): involved in, IDA PMID:6303311
- Gne (glucosamine (UDP-N-acetyl)-2-epimerase/N-acetylmannosamine kinase): involved in, IEA
- Gfpt1 (glutamine fructose-6-phosphate transaminase 1): involved in, IMP PMID:10898949
- B4galnt2 (beta-1,4-N-acetyl-galactosaminyl transferase 2): acts upstream of or within, ISO

Further genes annotated to more specific terms (8):
Gfpt2 Gnpda1 Gnpda2 Gnpnat1 Gnpnat1-ps1 Nagk Pgm3 Uap1l2

Identifier: GO:0006047
Synonyms: UDP-N-acetylglucosamine metabolism
Parent terms: is a amino sugar metabolic process; is a nucleotide-sugar metabolic process
Child terms with annotated genes: UDP-N-acetylglucosamine biosynthetic process (10)
